Organism: Homo sapiens
Source: DisGeNET, all sources
Class: Disease or Syndrome

Score 0.3 or more (1):
- PTGDR (prostaglandin D2 receptor)

Score below 0.1, mostly text-mined (19):
BCL2, CCK, ILF3, MMP2, MMP9, PITX1, STAT3, TERT, VIM, TNRC6C, ZEB1-AS1, HAGLR, MIR339, MIR376C, OIP5-AS1, CDKN2B-AS1, SOX21-AS1, ELFN1-AS1, EPIST

Disease: ASTHMA-RELATED TRAITS, SUSCEPTIBILITY TO, 1
UMLS: C1846534
